negative regulation of platelet-derived growth factor receptor signaling pathway
Homo sapiens, Harmonizome dataset GO Biological Process Annotations 2025

Any process that stops, prevents, or reduces the frequency, rate or extent of the platelet-derived growth factor receptor signaling pathway. (Gene Ontology, GO_0010642)

Link: http://amigo.geneontology.org/amigo/term/GO:0010642
Set type: biological process
Association: gene-biological process associations from curated gene annotations
Measurement: association by literature curation

Genes (12):
- ADIPOQ (adiponectin, C1Q and collagen domain containing)
- APOD (apolipoprotein D)
- C1D (C1D nuclear receptor corepressor)
- HGS (hepatocyte growth factor-regulated tyrosine kinase substrate)
- NDRG4 (NDRG family member 4)
- NHERF1 (NHERF family PDZ scaffold protein 1)
- PHF14 (PHD finger protein 14)
- PTGIR (prostaglandin I2 receptor)
- PTPN12 (protein tyrosine phosphatase non-receptor type 12)
- PTPN2 (protein tyrosine phosphatase non-receptor type 2)
- PTPRJ (protein tyrosine phosphatase receptor type J)
- SNCA (synuclein alpha)
